FFAT motif binding
Rattus norvegicus, Gene Ontology annotations

Binding to a FFAT motif, a short motif containing diphenylalanine in an acidic tract that targets proteins to the cytosolic surface of the ER and to the nuclear membrane by binding directly to members of the VAP (VAMP-associated protein) protein family.

Identifier: GO:0033149
Parent terms: is a protein domain specific binding
Aspect: molecular function
Evidence codes: IEA electronic annotation; ISO sequence orthology

Genes annotated directly (3):
- Mospd2 (motile sperm domain containing 2): enables, IEA; ISO
- Vapa (VAMP associated protein A): enables, ISO
- Vapb (VAMP associated protein B and C): enables, IEA; ISO
